GO term: phagosome maturation
Species: Dictyostelium discoideum
Database: Gene Ontology annotations
Description: A process that is carried out at the cellular level which results in the arrangement of constituent parts of a phagosome within a cell. Phagosome maturation begins with endocytosis and formation of the early phagosome and ends with the formation of the hybrid organelle, the phagolysosome.
Identifier: GO:0090382
Parent terms: is a organelle organization
Child terms with annotated genes: phagolysosome assembly (19); phagosome reneutralization (6); phagosome acidification (3)
Aspect: biological process
Evidence codes: IDA direct assay; IEA electronic annotation; IGI genetic interaction; IMP mutant phenotype

Genes annotated directly (11):
- abpE-1 (actin binding protein E): acts upstream of or within, IMP PMID:22008230
- abpE-2 (actin binding protein E): acts upstream of or within, IMP PMID:22008230
- atg9 (autophagy protein 9): acts upstream of or within, IMP PMID:25878144
- dhcA (cytoplasmic dynein heavy chain): involved in, IDA (part of minus-end-directed vesicle transport along microtubule) PMID:26853472
- pikA (phosphatidylinositol-4,5-diphosphate 3-kinase): acts upstream of or within, IGI with pikB PMID:11256995
- pikB (phosphatidylinositol-4,5-diphosphate 3-kinase): acts upstream of or within, IGI with pikA PMID:11256995
- pkbA (AKT family protein kinase): acts upstream of or within, IMP PMID:11256995
- rab14 (Rab GTPase): involved in, IEA
- vacA (prohibitin domain-containing protein): involved in, IGI with vacB, vacC PMID:32482795; IEA
- vacB (prohibitin domain-containing protein): involved in, IGI with vacA, vacC PMID:32482795; IEA
- vacC (band 7 family protein): involved in, IGI with vacA, vacB PMID:32482795

Further genes annotated to more specific terms (23):
- rab7B (Rab GTPase)
- rabN2 (Rab GTPase)
- DDB_G0294571 (Rab GTPase)
- rabK2 (Rab GTPase domain-containing protein)
- DDB_G0283355 (hypothetical protein)
- DDB_G0291275 (hypothetical protein)
- pip5k3 (1-phosphatidylinositol-3-phosphate 5-kinase)
- DDB_G0288569 (hypothetical protein)
- myoB (class I myosin)
- drkC (DRK subfamily protein kinase)
- DDB_G0267948 (hypothetical protein)
- DDB_G0292878 (hypothetical protein)
- rabN1 (Rab GTPase)
- DDB_G0276227 (ADP-ribosylation factor-related)
- rabK3 (Rab GTPase domain-containing protein)
- rab7A (Rab GTPase)
- rabM (Rab GTPase)
- rabL (GTP binding protein RARE7L)
- lmpA (lysosomal integral membrane glycoprotein)
- rabK1 (Rab GTPase)
- dymA (dynamin like protein)
- lvsB (BEACH domain-containing protein)
- prpf4B (DYRK family protein kinase)
